microRNA set: Gspt2
Species: Mus musculus
Database: miEAA, miRTarBase mature

microRNAs (1):
mmu-miR-324-3p
